granulocyte-macrophage colony-stimulating factor signaling pathway
Homo sapiens, Rat Genome Database Pathway Ontology annotations

GM-CSF signaling, like the other hemopoietic cytokines, is involved in the production and activation of hemopoietic cells. The GM-CSF pathway acts on monocytes, macrophages and granulocytes and is also involved in the regulation of T and dendritic cell functions.

Identifier: PW:0000970
Synonyms: GM-CSF signaling pathway
Parent terms: is a interleukin-3/interleukin-5/GM-CSF mediated signaling pathway
Evidence codes: EXP inferred from experiment

Genes annotated directly: EXP from PID (36):
- CCL2 (C-C motif chemokine ligand 2)
- CISH (cytokine inducible SH2 containing protein)
- CSF2 (colony stimulating factor 2)
- CSF2RA (colony stimulating factor 2 receptor subunit alpha)
- CSF2RB (colony stimulating factor 2 receptor subunit beta)
- FOS (Fos proto-oncogene, AP-1 transcription factor subunit)
- GAB2 (GRB2 associated binding protein 2)
- GRB2 (growth factor receptor bound protein 2)
- HRAS (HRas proto-oncogene, GTPase)
- IKBKB (inhibitor of nuclear factor kappa B kinase subunit beta)
- INPP5D (inositol polyphosphate-5-phosphatase D)
- IRF8 (interferon regulatory factor 8)
- JAK2 (Janus kinase 2)
- LYN (LYN proto-oncogene, Src family tyrosine kinase)
- MAP2K1 (mitogen-activated protein kinase kinase 1)
- MAP2K2 (mitogen-activated protein kinase kinase 2)
- MAPK1 (mitogen-activated protein kinase 1)
- MAPK3 (mitogen-activated protein kinase 3)
- NRAS (NRAS proto-oncogene, GTPase)
- OSM (oncostatin M)
- PIK3CA (phosphatidylinositol-4,5-bisphosphate 3-kinase catalytic subunit alpha)
- PIK3R1 (phosphoinositide-3-kinase regulatory subunit 1)
- PIM1 (Pim-1 proto-oncogene, serine/threonine kinase)
- PRKACA (protein kinase cAMP-activated catalytic subunit alpha)
- PRKACB (protein kinase cAMP-activated catalytic subunit beta)
- PRKACG (protein kinase cAMP-activated catalytic subunit gamma)
- PTPN11 (protein tyrosine phosphatase non-receptor type 11)
- RAF1 (Raf-1 proto-oncogene, serine/threonine kinase)
- SHC1 (SHC adaptor protein 1)
- SOS1 (SOS Ras/Rac guanine nucleotide exchange factor 1)
- STAT1 (signal transducer and activator of transcription 1)
- STAT3 (signal transducer and activator of transcription 3)
- STAT5A (signal transducer and activator of transcription 5A)
- STAT5B (signal transducer and activator of transcription 5B)
- SYK (spleen associated tyrosine kinase)
- YWHAZ (tyrosine 3-monooxygenase/tryptophan 5-monooxygenase activation protein zeta)
